# beta-catenin-TCF complex

Organism: Xenopus tropicalis
Source: Gene Ontology annotations
Aspect: cellular component
Evidence codes: IBA biological aspect of ancestor

A protein complex that contains beta-catenin and a member of the T-cell factor (TCF)/lymphoid enhancer binding factor (LEF) family of transcription factors.

Genes annotated directly: part of, IBA (6):
- bcl9 (BCL9 transcription coactivator)
- bcl9l (B cell CLL/lymphoma 9 like)
- lef1 (lymphoid enhancer binding factor 1)
- tcf7 (transcription factor 7)
- tcf7l1 (transcription factor 7 like 1)
- tcf7l2 (transcription factor 7 like 2)

Identifier: GO:1990907
Parent terms: is a RNA polymerase II transcription regulator complex
